Set: ommatidium
Species: Homo sapiens
Database: Harmonizome dataset TISSUES Text-mining Tissue Protein Expression Evidence Scores
Description: One of the elements corresponding to a small simple eye that make up the compound eye of an arthropod. (BRENDA Tissue and Enzyme Source Ontology, BTO_0001922)
Set type: tissue
Association: protein-tissue associations from automated text-mining of biomedical literature
Measurement: association by text-mining

Genes (94):
- NOTCH1 (notch receptor 1)
- MRPL34 (mitochondrial ribosomal protein L34)
- RHO (rhodopsin)
- NOTUM (notum, palmitoleoyl-protein carboxylesterase)
- KIRREL3 (kirre like nephrin family adhesion molecule 3)
- AFTPH (aftiphilin)
- LAMTOR2 (late endosomal/lysosomal adaptor, MAPK and MTOR activator 2)
- TYRO3 (TYRO3 protein tyrosine kinase)
- GPR139 (G protein-coupled receptor 139)
- SLC1A5 (solute carrier family 1 member 5)
- RET (ret proto-oncogene)
- PPCS (phosphopantothenoylcysteine synthetase)
- CSF2RA (colony stimulating factor 2 receptor subunit alpha)
- ZNF703 (zinc finger protein 703)
- LGALS4 (galectin 4)
- TESK1 (testis associated actin remodelling kinase 1)
- EGFR (epidermal growth factor receptor)
- SAV1 (salvador family WW domain containing protein 1)
- MNX1 (motor neuron and pancreas homeobox 1)
- PTCH1 (patched 1)
- PAX6 (paired box 6)
- SPON2 (spondin 2)
- NLK (nemo like kinase)
- CBX3 (chromobox 3)
- G3BP1 (G3BP stress granule assembly factor 1)
- STK25 (serine/threonine kinase 25)
- MECOM (MDS1 and EVI1 complex locus)
- KLF10 (KLF transcription factor 10)
- RALGDS (ral guanine nucleotide dissociation stimulator)
- SLC24A1 (solute carrier family 24 member 1)
- PCDH11Y (protocadherin 11 Y-linked)
- RAP2B (RAP2B, member of RAS oncogene family)
- ATOH7 (atonal bHLH transcription factor 7)
- RAB1B (RAB1B, member RAS oncogene family)
- SAR1A (secretion associated Ras related GTPase 1A)
- ARF3 (ARF GTPase 3)
- PCDH11X (protocadherin 11 X-linked)
- PINK1 (PTEN induced kinase 1)
- WRNIP1 (WRN helicase interacting protein 1)
- BMP8B (bone morphogenetic protein 8b)
- CBX5 (chromobox 5)
- ZFP36 (ZFP36 zinc finger CCCH-type)
- KIRREL1 (kirre like nephrin family adhesion molecule 1)
- HMGB3 (high mobility group box 3)
- DOCK1 (dedicator of cytokinesis 1)
- SIM2 (SIM bHLH transcription factor 2)
- DR1 (down-regulator of transcription 1)
- GPR17 (G protein-coupled receptor 17)
- VANGL2 (VANGL planar cell polarity protein 2)
- ITM2B (integral membrane protein 2B)
- PARG (poly(ADP-ribose) glycohydrolase)
- USP9X (ubiquitin specific peptidase 9 X-linked)
- SDHAF2 (succinate dehydrogenase complex assembly factor 2)
- ME2 (malic enzyme 2)
- HSPB8 (heat shock protein family B (small) member 8)
- MYOC (myocilin)
- ME1 (malic enzyme 1)
- LAD1 (ladinin 1)
- SLK (STE20 like kinase)
- GGH (gamma-glutamyl hydrolase)
- PNPLA6 (patatin like domain 6, lysophospholipase)
- RHEB (Ras homolog, mTORC1 binding)
- HNRNPA1 (heterogeneous nuclear ribonucleoprotein A1)
- ASXL1 (ASXL transcriptional regulator 1)
- NPAT (nuclear protein, coactivator of histone transcription)
- ME3 (malic enzyme 3)
- RAP1A (RAP1A, member of RAS oncogene family)
- JUN (Jun proto-oncogene, AP-1 transcription factor subunit)
- SPRY1 (sprouty RTK signaling antagonist 1)
- RAB8A (RAB8A, member RAS oncogene family)
- ANK1 (ankyrin 1)
- CRX (cone-rod homeobox)
- MAPK8 (mitogen-activated protein kinase 8)
- ARRB2 (arrestin beta 2)
- PRKN (parkin RBR E3 ubiquitin protein ligase)
- GSK3B (glycogen synthase kinase 3 beta)
- UBC (ubiquitin C)
- PBX1 (PBX homeobox 1)
- RPS27A (ribosomal protein S27a)
- TARDBP (TAR DNA binding protein)
- TOP3A (DNA topoisomerase III alpha)
- AOX1 (aldehyde oxidase 1)
- PTK7 (protein tyrosine kinase 7 (inactive))
- GOLPH3 (golgi phosphoprotein 3)
- UBB (ubiquitin B)
- HNRNPDL (heterogeneous nuclear ribonucleoprotein D like)
- ERN1 (endoplasmic reticulum to nucleus signaling 1)
- TP63 (tumor protein p63)
- HNRNPC (heterogeneous nuclear ribonucleoprotein C)
- CLOCK (clock circadian regulator)
- KMT2A (lysine methyltransferase 2A)
- FUS (FUS DNA/RNA binding protein)
- PAX8 (paired box 8)
- SGCB (sarcoglycan beta)
